microRNA set: LYPLAL1
Species: Homo sapiens
Database: miEAA, miRTarBase mature

microRNAs (16):
hsa-miR-194-3p hsa-miR-5693 hsa-miR-30e-5p hsa-miR-8062 hsa-miR-30c-5p hsa-miR-30b-5p hsa-miR-1245a hsa-miR-7-1-3p hsa-miR-511-3p hsa-miR-8079 hsa-miR-3074-3p hsa-miR-5094 hsa-miR-30a-5p hsa-miR-7-2-3p hsa-miR-1257 hsa-miR-30d-5p
